GO term: HAUS complex
Species: Mus musculus
Database: Gene Ontology annotations
Description: A protein complex that localizes to interphase centrosomes and to mitotic spindle tubules and regulates mitotic spindle assembly and centrosome integrity; in human, the complex consists of eight subunits, some of which are homologous to subunits of the Drosophila Augmin complex.
Identifier: GO:0070652
Synonyms: HAUS augmin complex
Parent terms: is a microtubule associated complex
Aspect: cellular component
Evidence codes: IBA biological aspect of ancestor; IEA electronic annotation; ISO sequence orthology; ISS sequence or structural similarity

Genes annotated directly (3):
- Haus6 (HAUS augmin-like complex, subunit 6): part of, IEA; ISO
- Haus7 (HAUS augmin-like complex, subunit 7): part of, ISS; IBA; IEA; ISO
- Haus8 (4HAUS augmin-like complex, subunit 8): part of, ISS; ISO

Genes annotated directly: part of, IEA; ISS; IBA; ISO (5):
Haus1, Haus3, Haus4, Haus2, Haus5
